Organism: Caenorhabditis elegans
Source: WormEnrichr library GO Biological Process GeneRIF Predicted zscore
Set type: genes predicted for the term from their co-expression with genes already linked to it

Genes (200):
F55H12.4 ndg-4 B0303.11 ZK1290.13 Y54F10AM.8 F37C4.5 F49E2.2 fat-2 kola-2 ifb-2 F46G10.2 F21A3.11 K07E3.4 nrfl-1 tyr-1 Y4C6B.2 ipla-7 ppm-2 T01E8.1 mlt-7 tps-2 F42G2.2 C44H9.5 ugt-66 acs-12
slc-17.6 tps-1 F32B5.6 pmp-4 trak-1 nhr-14 catp-3 tre-3 pept-2 ttr-46 dhs-2 fard-1 fat-5 smp-2 C31H5.6 hmit-1.3 ctl-2 klp-4 ZK1320.3 slc-5A12 bas-1 skpo-3 cpna-1 hpo-34 T19D12.2
Y69H2.3 ivns-1 cnnm-2 haf-4 C18B2.5 sta-2 ifbp-1 enpp-1 brp-1 best-24 nspg-9 bar-1 cest-26 eppl-1 nhr-5 ucr-2.1 M28.10 mfsd-8.1 twk-34 T02C5.1 F44A2.3 F47G3.1 sulp-2 fat-4 hlh-11
C08F11.13 mfsd-8.2 Y105C5A.24 pept-3 F41C3.2 azin-1 fshr-1 gcp-2.1 clh-1 asp-5 Y43E12A.2 nas-9 nhx-4 kcc-2 nhr-45 mct-4 Y15E3A.4 ads-1 T21C9.6 K11D9.3 ccch-1 catp-7 gba-1 gtl-1 acl-12
vha-6 ifc-2 pgp-3 T28F3.8 pmt-1 mop-25.1 ptr-21 R11F4.1 hir-1 zmp-4 tre-4 hpo-6 snf-3 mfsc-1 ttm-2 del-6 sma-10 tyr-4 F56F10.1 Y32F6A.4 acs-14 rege-1 Y47G6A.5 clec-65 mrp-1
cyp-32A1 Y102A11A.3 ccg-1 alh-8 C26B9.5 acs-17 ptr-8 B0454.6 ptr-13 klf-1 cah-4 ges-1 str-176 lin-18 crim-1 F55H12.3 pcp-1 pgp-9 saeg-1 clec-5 kola-5 ifo-1 gpa-12 dct-6 bgal-2
asm-2 cyp-33C7 adah-1 R07E3.1 F28C1.3 plc-2 sulp-7 ceh-18 B0302.5 K03A11.5 pes-7 scav-1 sesn-1 cyp-34A8 F46H5.7 glt-1 egl-44 rskn-2 pfas-1 ampd-1 cest-32 ceeh-2 tyr-6 lfe-2 zipt-2.1
clec-56 C39E9.8 T10B5.7 math-26 C38H2.2 abt-4 gpd-2 srp-6 gpd-3 F22E12.1 clec-84 swt-1 nhr-120 itx-1 gob-1 ncr-1 Y43C5A.2 pbo-4 unk-1 nhr-27 lact-3 aagr-1 itr-1 nkb-3 fat-6

Gene set: lipid biosynthetic process (GO:0008610)
